Organism: Schizosaccharomyces pombe
Source: PomBase single-locus phenotype annotations

Genes whose perturbation gives this phenotype (4):
- exo1 (exonuclease I Exo1): exo1delta (deletion, Other) PMID:25203555
- eso1 (mitotic cohesin N-acetyltransferase/DNA polymerase eta Eso1 fusion protein): eso1-G799D (amino_acid_mutation, Not assayed or wild type, microscopy) PMID:10779336
- mst1 (histone acetyltransferase, KAT5 family Mst1): mst1-L344S (amino_acid_mutation, Not assayed or wild type, cell growth assay) PMID:33723569
- dbl1 (protein Dbl1): dbl1+ (wild_type, Overexpression, Other) PMID:23628481

Further genes annotated to more specific terms (2):
cdc24, dna2

Phenotype: abnormal double-strand break processing
A cellular process phenotype observed in the vegetative growth phase of the life cycle in which double-strand break processing is abnormal. Double-strand break processing is the 5' to 3' exonucleolytic resection of the DNA at the site of the break to form a 3' single-strand DNA overhang.
Identifier: FYPO:0002553
Synonyms: abnormal double-strand break processing during vegetative growth; abnormal DSB processing
Parent terms: is a abnormal double-strand break repair during vegetative growth
Child terms with annotated genes: decreased spatial extent of double-strand break processing (3)
